autosomal recessive distal hereditary motor neuronopathy 8
Xenopus tropicalis, Alliance of Genome Resources disease annotations

An autosomal recessive distal hereditary motor neuronopathy characterized by onset of distal muscle weakness mainly affecting the lower limbs and resulting in difficulty walking and that has material basis in homozygous or compound heterozygous mutation in the SORD gene on chromosome 15q21.

Identifier: DOID:0081427
Synonyms: distal hereditary motor neuropathy, autosomal recessive 8; HMNR8; sorbitol dehydrogenase deficiency; sorbitol dehydrogenase deficiency with peripheral neuropathy; SORDD
Parent terms: is a autosomal recessive distal hereditary motor neuronopathy; is a Inherited Peripheral Neuropathy
Evidence codes: IEA electronic annotation

Associated genes (1):
- sord (sorbitol dehydrogenase): implicated via orthology, IEA based on SORD (Hsa), Sord1 (Dme), Sord2 (Dme)
